regulation of bicellular tight junction assembly (GO:2000810)
Mus musculus, miEAA, GO Annotations indirect mature

microRNAs (51):
- mmu-miR-106a-5p
- mmu-miR-106b-5p
- mmu-miR-1251-5p
- mmu-miR-125b-5p
- mmu-miR-1264-3p
- mmu-miR-134-5p
- mmu-miR-17-5p
- mmu-miR-181a-5p
- mmu-miR-188-3p
- mmu-miR-1897-5p
- mmu-miR-190a-5p
- mmu-miR-1933-3p
- mmu-miR-19b-3p
- mmu-miR-1a-3p
- mmu-miR-206-3p
- mmu-miR-20a-5p
- mmu-miR-20b-5p
- mmu-miR-222-3p
- mmu-miR-223-3p
- mmu-miR-301b-3p
- mmu-miR-30a-5p
- mmu-miR-30c-5p
- mmu-miR-324-3p
- mmu-miR-342-3p
- mmu-miR-344d-3p
- mmu-miR-344e-3p
- mmu-miR-344f-3p
- mmu-miR-3473d
- mmu-miR-362-5p
- mmu-miR-369-3p
- mmu-miR-374b-5p
- mmu-miR-377-3p
- mmu-miR-381-3p
- mmu-miR-384-3p
- mmu-miR-3969
- mmu-miR-410-3p
- mmu-miR-425-5p
- mmu-miR-466d-5p
- mmu-miR-466i-5p
- mmu-miR-466k
- mmu-miR-466l-5p
- mmu-miR-5101
- mmu-miR-5126
- mmu-miR-539-3p
- mmu-miR-541-5p
- mmu-miR-669f-3p
- mmu-miR-673-5p
- mmu-miR-674-5p
- mmu-miR-692
- mmu-miR-7b-5p
- mmu-miR-93-5p
